Organism: Xenopus laevis
Source: Alliance of Genome Resources disease annotations
Evidence codes: IEA electronic annotation

Associated genes (2):
- u2af2.L (U2 small nuclear RNA auxiliary factor 2 L homeolog): implicated via orthology, IEA based on U2AF2 (Hsa)
- u2af2.S (U2 small nuclear RNA auxiliary factor 2 S homeolog): implicated via orthology, IEA based on U2AF2 (Hsa)

Disease: developmental delay, dysmorphic facies, and brain anomalies
An autosomal dominant intellectual developmental disorder characterized by global developmental delay with impaired intellectual development, speech delay, nonspecific dysmorphic facial features, hypotonia, and impaired overall growth with small head circumference that has material basis in heterozygous mutation in the U2AF2 gene on chromosome 19q13.
Identifier: DOID:0060933
Synonyms: DEVDFB; U2AF2-RELATED DISORDERS
Parent terms: is a autosomal dominant intellectual developmental disorder; is a Facies; is a Nervous System Malformations
